# L-lysine degradation (pipecolate pathway)

Organism: Homo sapiens
Source: Biocyc, Enrichment Map gene sets

Genes (5):
- CRYM (crystallin mu)
- DHTKD1 (dehydrogenase E1 and transketolase domain containing 1)
- PYCR1 (pyrroline-5-carboxylate reductase 1)
- PIPOX (pipecolic acid and sarcosine oxidase)
- AADAT (aminoadipate aminotransferase)

Identifier: PWY66-425
